Organism: Homo sapiens
Source: KEA3, STRING library
Content: functional partners from STRING

Associated proteins (369):
A1BG-AS1, ABCE1, ACO2, AHNAK, AIMP1, AKT1, APH1A, APH1B, APOBEC1, APOLD1, ARHGAP42, ARHGEF1, ARHGEF11, ARHGEF12, ARHGEF16, ASB14, ATF3, ATF4, ATOX1, ATP2A1, ATP2A2, ATP5ME, ATP5PD, ATP5PO, ATP7A,
ATP7B, ATPAF2, B3GALT6, BARHL1, BCAS3, BCL2L1, BHLHE40, BHLHE41, BPHL, BRAT1, BRSK1, BRSK2, BTF3, C2orf80, CABLES1, CACNB2, CACNG6, CALCR, CALCRL, CALML3, CASP1, CASP3, CAVIN1, CCND1, CCNG2,
CCNJ, CD40, CD55, CD80, CD86, CDH1, CDK2AP2, CDK5, CDO1, CEBPB, CELF1, CELF2, CFLAR, CHP1, CLDN6, CLDN9, CLK1, CLK3, CLSTN1, COLEC10, COX18, COX7A2, CREB1, CREM, CSF1R,
CTDSP1, CTDSP2, CTDSPL, CTNND1, CTSS, CYFIP1, DAXX, DCC, DDX10, DDX18, DDX31, DDX3X, DDX55, DHX29, DISP2, DMAC2L, DMBX1, DUSP1, DUSP12, DVL1, DVL2, DVL3, EEF2, EEF2K, EGF,
EGFR, EGR1, EIF1, EIF2AK2, EIF2AK4, EIF2B2, EIF2D, EIF2S1, EIF3B, EIF3C, EIF3D, EIF3E, EIF3F, EIF3G, EIF3H, EIF3J, EIF3K, EIF3L, EIF3M, EIF4A1, EIF4A2, EIF4A3, EIF4B, EIF4E, EIF4E1B,
EIF4E2, EIF4EBP1, EIF4EBP2, EIF4ENIF1, EIF4G1, EIF4G2, EIF4G3, EIF4H, EIF5, EIF5B, EIF6, ELAVL1, ENPP6, ENTHD1, EPN1, EPN2, EPN3, ERF, ESR1, ESR2, FANCG, FLII, FMR1NB, FOS, FOSL1,
FOSL2, FREM2, FRG1BP, FYTTD1, GHDC, GNB4, GPR160, GRB2, GRK5, GRK6, HIPK2, HNRNPA1, HNRNPC, HNRNPD, HNRNPDL, HNRNPK, HNRNPLL, HPCA, HPCAL1, HRAS, HSF1, HSF2, HSPA4, HSPA8, HSPB1,
HSPB2, HSPB3, IFNG, IGF1R, IMPA2, INS, IP6K3, IPO7, ITCH, JAG1, JUN, KCTD11, KGD4, KHDRBS1, KIF1C, KNCN, KRAS, LIMD1, LLGL2, LNPK, LRATD1, LRRK2, LTBP4, LTN1, LURAP1,
MAP2K1, MAP2K2, MAP2K3, MAP2K7, MAP3K8, MAP4K1, MAPK1, MAPK11, MAPK12, MAPK13, MAPK14, MAPK15, MAPK3, MAPK4, MAPK6, MAPK7, MAPK8, MAPK9, MAPKAP1, MAPKAPK2, MAPKAPK3, MAPKAPK5, MAST2, MBP, MCL1,
MED21, MED9, MEF2A, MEF2C, MFNG, MGAT4D, MIB1, MIF4GD, MIPEP, MKNK2, MRPL1, MRPL16, MRPL2, MRPL30, MRPL4, MRPL40, MRPL45, MRPL48, MRPL52, MRPL53, MRPS18A, MRPS31, MRPS34, MTOR, MYC,
MYH13, MYO18A, MYO18B, NCBP1, NDUFB4, NEK4, NEURL1, NFKB2, NFKBIL1, NGDN, NIPSNAP2, NLK, NOC2L, NOTCH1, NOTCH2, NOTCH2NLA, NR1D2, NRAS, NSUN7, NTN1, NUP153, NUP54, OPTN, PABPC1, PAK2,
PCBP2, PDCD4, PDK2, PI4KB, PIR, PKN2, PLA2G2C, PLA2G4A, PLA2G4D, PLAG1, PLAGL2, PLCG2, PLPP2, PLS1, POLDIP3, POU1F1, PPP1R15A, PPP2CA, PPP2CB, PPP2R1A, PRDX1, PRKCA, PTEN, PTGR3, PTGS1,
PTGS2, PTPA, RALBP1, RASA2, RASSF2, RGS14, RHEB, RIMS3, RMI2, RPL22, RPL22L1, RPS6, RPS6KA1, RPS6KA2, RPS6KA3, RPS6KA5, RPS6KB1, RPTOR, RRAGB, S100A9, SH2D1B, SHC1, SLC25A17, SLC25A22, SLC25A29,
SLC2A1, SLC8A1, SLC8A2, SLC8A3, SLF1, SMAD9, SNCA, SOS2, SPRY1, SPRY2, SQSTM1, SRC, SRPK2, SRSF5, SSNA1, ST8SIA2, STK32B, STX1A, TAF9, TESC, TESK1, TEX47, TIA1, TM6SF1, TNF,
TNIP2, TNIP3, TNK1, TONSL, TOPBP1, TP53, TP53INP1, TPD52L3, TRAF3, TSC2, UBE2H, UBTF, VDAC3, VEGFA, WARS2, YBX1, YTHDF1, ZBTB7A, ZC3HAV1L

Kinase: MKNK1 (MAPK interacting serine/threonine kinase 1)
